Relations of Homo sapiens KIF2C in curated interaction databases, through Pathway Commons

KIF2C interacts with ACTR3B (BioGRID) [PMID 33961781]; ADAM9 (IntAct/BioGRID) [PMID 26496610]; ANAPC4 (BioGRID) [PMID 29549242]; ANKS3 (BioGRID) [PMID 33961781]; APP (BioGRID) [PMID 21244100, 21832049]; ARHGAP24 (BioGRID) [PMID 36168627]; ARRB1 (IntAct/BioGRID) [PMID 17620599]; ATP6V0C (BioGRID) [PMID 33961781]; AURKA (BioGRID) [PMID 18434591]; AURKB (BioGRID) [PMID 32738097]; B3GLCT (BioGRID) [PMID 35831314]; BCAR1 (BioGRID) [PMID 33001583]; BCCIP (IntAct/BioGRID) [PMID 26496610]; BMP1 (IntAct/BioGRID) [PMID 28514442, 33961781]; BRCA1 (IntAct/BioGRID) [PMID 29656893]; BRD4 (BioGRID) [PMID 30554943]; BRPF1 (IntAct/BioGRID) [PMID 26496610]; C10orf88 (BioGRID) [PMID 33961781]; CALML3 (BioGRID) [PMID 33961781]; CCNF (BioGRID) [PMID 36114006]; CDC5L (IntAct/BioGRID) [PMID 20467437]; CDCA8 (IntAct/BioGRID) [PMID 26496610]; CENPB (IntAct/BioGRID) [PMID 26496610]; CENPH (BioGRID/HPRD) [PMID 11092768]; CEP170 (IntAct/BioGRID) [PMID 26496610, 26638075].
KIF2C interacts with CIT (BioGRID) [PMID 31586073]; CLASP1 (BioGRID) [PMID 35271311]; CLIP1 (BioGRID) [PMID 35271311]; CSNK2A2 (BioGRID) [PMID 35271311]; CSNK2B (IntAct/BioGRID) [PMID 21900206]; CUL3 (BioGRID) [PMID 35563538]; DCTN1 (IntAct/BioGRID) [PMID 26638075, 34079125]; DDHD1 (BioGRID) [PMID 33961781]; DHFR2 (BioGRID) [PMID 34079125]; DNM3 (IntAct/BioGRID) [PMID 26186194, 28514442, 33961781]; DUSP3 (BioGRID) [PMID 33961781]; DVL2 (BioGRID) [PMID 36398662]; EGLN3 (IntAct/BioGRID) [PMID 17986458, 26972000]; ELAC2 (BioGRID) [PMID 26344197]; ESPL1 (IntAct/BioGRID) [PMID 26496610]; ESR1 (IntAct/BioGRID) [PMID 31527615]; ESR2 (BioGRID) [PMID 29509190]; FADD (IntAct/BioGRID) [PMID 30561431]; FBXO11 (BioGRID) [PMID 33961781]; FBXO5 (BioGRID) [PMID 33961781]; FN1 (BioGRID) [PMID 19738201]; GOT1 (BioGRID) [PMID 26344197]; GRHL1 (IntAct) [PMID 35013237]; GTF2F1 (IntAct/BioGRID) [PMID 26496610]; H2BC10 (IntAct/BioGRID) [PMID 25281560].
KIF2C interacts with H2BC4 (IntAct/BioGRID) [PMID 25281560]; H2BC6 (IntAct/BioGRID) [PMID 25281560]; H2BC7 (IntAct/BioGRID) [PMID 25281560]; H2BC8 (IntAct/BioGRID) [PMID 25281560]; H3-4 (BioGRID) [PMID 23281010]; H3C1 (IntAct/BioGRID) [PMID 29568061]; H3C10 (IntAct/BioGRID) [PMID 29568061]; H3C11 (IntAct/BioGRID) [PMID 29568061]; H3C12 (IntAct/BioGRID) [PMID 29568061]; H3C2 (IntAct/BioGRID) [PMID 29568061]; H3C3 (IntAct/BioGRID) [PMID 29568061]; H3C4 (IntAct/BioGRID) [PMID 29568061]; H3C6 (IntAct/BioGRID) [PMID 29568061]; H3C7 (IntAct/BioGRID) [PMID 29568061]; H3C8 (IntAct/BioGRID) [PMID 29568061]; H4C1 (BioGRID) [PMID 30804502]; H4C11 (BioGRID) [PMID 30804502]; H4C12 (BioGRID) [PMID 30804502]; H4C13 (BioGRID) [PMID 30804502]; H4C14 (BioGRID) [PMID 30804502]; H4C15 (BioGRID) [PMID 30804502]; H4C16 (BioGRID) [PMID 30804502]; H4C2 (BioGRID) [PMID 30804502]; H4C3 (BioGRID) [PMID 30804502]; H4C4 (BioGRID) [PMID 30804502].
KIF2C interacts with H4C5 (BioGRID) [PMID 30804502]; H4C6 (BioGRID) [PMID 30804502]; H4C8 (BioGRID) [PMID 30804502]; H4C9 (BioGRID) [PMID 30804502]; HABP4 (BioGRID) [PMID 33961781]; HAX1 (BioGRID) [PMID 32877691]; HORMAD2 (BioGRID) [PMID 33961781]; HSPA14 (BioGRID) [PMID 26344197]; HSPA8 (BioGRID) [PMID 32687490]; INSYN1 (BioGRID) [PMID 33961781]; KIF14 (BioGRID) [PMID 31586073]; KIF18B (IntAct/BioGRID) [PMID 27173435]; KIF2A (IntAct/BioGRID) [PMID 26496610, 33961781]; KIF2B (IntAct/BioGRID) [PMID 28514442, 33961781]; KLHL40 (IntAct/BioGRID) [PMID 28514442, 33961781]; KRT38 (BioGRID) [PMID 33961781]; KRT79 (IntAct/BioGRID) [PMID 26496610]; KXD1 (BioGRID) [PMID 33961781]; LRRK2 (IntAct) [PMID 31046837]; LSM14A (BioGRID) [PMID 33961781]; MAGEA9 (BioGRID) [PMID 33961781]; MAGEA9B (BioGRID) [PMID 33961781]; MAP4 (BioGRID) [PMID 35271311]; MAPRE1 (IntAct/BioGRID) [PMID 19543227, 19632184, 23001180, 26496610, 27173435, 27698945 and 3 more]; MAPRE3 (IntAct/BioGRID) [PMID 27173435, 34079125].
KIF2C interacts with MBD1 (IntAct/BioGRID) [PMID 26496610]; MED21 (IntAct/BioGRID) [PMID 28514442, 33961781]; MOV10 (BioGRID) [PMID 22658674]; MRFAP1L1 (BioGRID) [PMID 33961781]; MRPL52 (IntAct/BioGRID) [PMID 26496610]; MTREX (BioGRID) [PMID 26344197]; MTUS2 (IntAct/BioGRID) [PMID 19543227, 23595990]; MYC (BioGRID) [PMID 29467282, 36424410]; MYL12A (BioGRID) [PMID 35271311]; MYO18A (BioGRID) [PMID 33961781]; NDEL1 (BioGRID) [PMID 30217970]; NFATC2 (BioGRID) [PMID 27637333]; NR2C2 (BioGRID) [PMID 30463901]; NTAQ1 (IntAct/BioGRID) [PMID 28514442, 33961781]; NTRK1 (BioGRID) [PMID 25921289]; NXF1 (BioGRID) [PMID 22658674]; PAPLN (IntAct/BioGRID) [PMID 28514442, 33961781]; PAXIP1 (BioGRID) [PMID 22990118]; PCBP2 (BioGRID) [PMID 26344197]; PCGF5 (IntAct/BioGRID) [PMID 26496610]; PKM (BioGRID) [PMID 34663310]; PLEKHA4 (BioGRID) [PMID 31091453]; PLK1 (BioGRID) [PMID 24931513]; POP1 (IntAct/BioGRID) [PMID 26496610]; PRKN (BioGRID) [PMID 35509820].
KIF2C interacts with PRMT1 (BioGRID) [PMID 34728620]; PRPF38B (BioGRID) [PMID 33961781]; PRRC2A (BioGRID) [PMID 33961781]; PSMA5 (BioGRID) [PMID 34831298]; PTPN3 (BioGRID) [PMID 28675297]; RBM26 (BioGRID) [PMID 33961781]; RBMX2 (BioGRID) [PMID 33961781]; RBMXL1 (BioGRID) [PMID 33961781]; RBPJ (IntAct/BioGRID) [PMID 25609649]; RCBTB2 (BioGRID) [PMID 35271311]; RELL2 (IntAct/BioGRID) [PMID 28514442, 33961781]; RMDN3 (BioGRID) [PMID 32877691]; RPL5 (IntAct/BioGRID) [PMID 26496610]; RPL7 (IntAct/BioGRID) [PMID 26496610]; RPL9 (IntAct/BioGRID) [PMID 26496610]; RPL9P7 (IntAct/BioGRID) [PMID 26496610]; RPL9P8 (IntAct/BioGRID) [PMID 26496610]; RPS25 (IntAct/BioGRID) [PMID 26496610]; RRP12 (IntAct/BioGRID) [PMID 26496610]; RRP36 (BioGRID) [PMID 33961781]; SAR1B (BioGRID) [PMID 33961781]; SDF4 (IntAct/BioGRID) [PMID 26496610]; SDHA (BioGRID) [PMID 35271311]; SEMG1 (BioGRID) [PMID 33961781]; SEMG2 (BioGRID) [PMID 33961781].
KIF2C interacts with SGF29 (IntAct/BioGRID) [PMID 26186194, 28514442, 33961781]; SGMS2 (IntAct/BioGRID) [PMID 26496610]; SGO1 (IntAct/BioGRID) [PMID 26496610]; SGO2 (IntAct) [PMID 21666598]; SLC6A15 (BioGRID) [PMID 35271311]; SLCO1A2 (BioGRID) [PMID 28514442, 33961781]; SLX4 (BioGRID) [PMID 37071664]; SMC4 (BioGRID) [PMID 26344197]; SNRNP27 (BioGRID) [PMID 33961781]; SNW1 (IntAct/BioGRID) [PMID 20467437]; SRGAP3 (IntAct/BioGRID) [PMID 26496610]; STK3 (IntAct/BioGRID) [PMID 24255178]; STK4 (IntAct/BioGRID) [PMID 24255178]; SUMO2 (BioGRID) [PMID 32786267]; TANK (IntAct/BioGRID) [PMID 30561431]; TBC1D7 (IntAct/BioGRID) [PMID 26496610]; TCP10L (IntAct/BioGRID) [PMID 28514442, 33961781]; TEX10 (IntAct/BioGRID) [PMID 26496610]; TGOLN2 (BioGRID) [PMID 35696571]; TIPARP (BioGRID) [PMID 35439318]; TJP1 (BioGRID) [PMID 33961781]; TNFRSF1A (IntAct/BioGRID) [PMID 28514442, 33961781]; TNFRSF1B (BioGRID) [PMID 33961781]; TRAF6 (BioGRID) [PMID 36098982]; TRIM36 (BioGRID) [PMID 34079125].
KIF2C interacts with TRIM67 (BioGRID) [PMID 36215168]; TYW3 (IntAct/BioGRID) [PMID 28514442, 33961781]; UBE2A (BioGRID) [PMID 26344197]; UBE2O (BioGRID) [PMID 36273042]; UTP11 (BioGRID) [PMID 33961781]; VCAM1 (IntAct) [PMID 22623428]; VHL (IntAct/BioGRID) [PMID 17986458]; VIRMA (BioGRID) [PMID 29507755]; WDR18 (IntAct/BioGRID) [PMID 26496610]; WDR5 (BioGRID) [PMID 26344197]; WDR62 (IntAct/BioGRID) [PMID 26496610]; WWP2 (BioGRID) [PMID 31048545]; YWHAG (IntAct/BioGRID) [PMID 36931259]; YWHAH (IntAct/BioGRID) [PMID 36931259]; ZNF566 (IntAct/BioGRID) [PMID 21988832]; ZNF668 (IntAct/BioGRID) [PMID 26496610]; ZRANB1 (BioGRID) [PMID 35944360].